regulation of chromosome separation
Bos taurus, Gene Ontology annotations

Any process that modulates the frequency, rate or extent of chromosome separation.

Identifier: GO:1905818
Parent terms: is a regulation of chromosome segregation
Regulates: regulates chromosome separation
Child terms with annotated genes: regulation of mitotic sister chromatid separation (39); regulation of meiotic chromosome separation (4); negative regulation of chromosome separation (22); positive regulation of chromosome separation (17)
Aspect: biological process
Evidence codes: IBA biological aspect of ancestor; IEA electronic annotation; ISS sequence or structural similarity

Genes annotated directly (2):
- CSNK2A2 (casein kinase 2 alpha 2): involved in, IBA; IEA; ISS
- CSNK2A1 (casein kinase 2 alpha 1): involved in, ISS

Further genes annotated to more specific terms (45):
- LOC101904477 (ZW10 interactor-like)
- MOS (MOS proto-oncogene, serine/threonine kinase)
- ZWINT (ZW10 interacting kinetochore protein)
- SKA1 (spindle and kinetochore associated complex subunit 1)
- RB1 (RB transcriptional corepressor 1)
- RAD21 (RAD21 cohesin complex component)
- XRCC3 (X-ray repair cross complementing 3)
- KNTC1 (kinetochore associated 1)
- CDC20 (cell division cycle 20)
- BUB1 (BUB1 mitotic checkpoint serine/threonine kinase)
- ZW10 (zw10 kinetochore protein)
- NCAPG2 (non-SMC condensin II complex subunit G2)
- SPDL1 (spindle apparatus coiled-coil protein 1)
- ZWILCH (zwilch kinetochore protein)
- ANAPC11 (anaphase promoting complex subunit 11)
- MAD1L1 (mitotic arrest deficient 1 like 1)
- SMC2 (structural maintenance of chromosomes 2)
- NCAPG (non-SMC condensin I complex subunit G)
- GEN1 (GEN1 Holliday junction 5' flap endonuclease)
- HASPIN (histone H3 associated protein kinase)
- BIRC5 (baculoviral IAP repeat containing 5)
- CUL3 (cullin 3)
- TRIP13 (thyroid hormone receptor interactor 13)
- ANAPC5 (anaphase promoting complex subunit 5)
- BUB1B (BUB1 mitotic checkpoint serine/threonine kinase B)
- DYNC1LI1 (dynein cytoplasmic 1 light intermediate chain 1)
- BUB3 (BUB3 mitotic checkpoint protein)
- PRP4K (pre-mRNA processing factor kinase PRP4K)
- CDC23 (cell division cycle 23)
- NDC80 (NDC80 kinetochore complex component)
- TTK (TTK protein kinase)
- ANAPC15 (anaphase promoting complex subunit 15)
- LOC780876 (MAD2 mitotic arrest deficient-like 1 (yeast)-like)
- FBXO5 (F-box protein 5)
- ANAPC7 (anaphase promoting complex subunit 7)
- TPR (translocated promoter region, nuclear basket protein)
- MAPK15 (mitogen-activated protein kinase 15)
- TEX14 (testis expressed 14, intercellular bridge forming factor)
- PLK1 (polo like kinase 1)
- A0ACM8Q8X2
- LCMT1 (leucine carboxyl methyltransferase 1)
- NSMCE2 (NSE2 (MMS21) homolog, SMC5-SMC6 complex SUMO ligase)
- A0A3Q1M862
- SMC4 (structural maintenance of chromosomes 4)
- SKA3 (spindle and kinetochore associated complex subunit 3)
